PE(22:6(4Z,7Z,10Z,13Z,16Z,19Z)/20:3(8Z,11Z,14Z))
Homo sapiens, Harmonizome dataset HMDB Metabolites of Enzymes

Link: http://www.hmdb.ca/metabolites/HMDB09695
Set type: metabolite
Association: protein-metabolite associations by manual literature curation
Measurement: association by literature curation

Genes (42):
- ABHD4 (abhydrolase domain containing 4, N-acyl phospholipase B)
- ATP10A (ATPase phospholipid transporting 10A (putative))
- ATP10B (ATPase phospholipid transporting 10B (putative))
- ATP10D (ATPase phospholipid transporting 10D (putative))
- ATP11A (ATPase phospholipid transporting 11A)
- ATP11B (ATPase phospholipid transporting 11B (putative))
- ATP11C (ATPase phospholipid transporting 11C (ATP11C blood group))
- ATP8A1 (ATPase phospholipid transporting 8A1)
- ATP8A2 (ATPase phospholipid transporting 8A2)
- ATP8B1 (ATPase phospholipid transporting 8B1)
- ATP8B2 (ATPase phospholipid transporting 8B2)
- ATP8B3 (ATPase phospholipid transporting 8B3)
- ATP8B4 (ATPase phospholipid transporting 8B4 (putative))
- ATP9A (ATPase phospholipid transporting 9A)
- CEPT1 (choline/ethanolamine phosphotransferase 1)
- NAPEPLD (N-acyl phosphatidylethanolamine phospholipase D)
- PEBP1 (phosphatidylethanolamine binding protein 1)
- PEBP4 (phosphatidylethanolamine binding protein 4)
- PEMT (phosphatidylethanolamine N-methyltransferase)
- PISD (phosphatidylserine decarboxylase)
- PLA2G10 (phospholipase A2 group X)
- PLA2G12B (phospholipase A2 group XIIB)
- PLA2G1B (phospholipase A2 group IB)
- PLA2G2D (phospholipase A2 group IID)
- PLA2G2E (phospholipase A2 group IIE)
- PLA2G2F (phospholipase A2 group IIF)
- PLA2G3 (phospholipase A2 group III)
- PLA2G4A (phospholipase A2 group IVA)
- PLA2G4B (phospholipase A2 group IVB)
- PLA2G5 (phospholipase A2 group V)
- PLA2G6 (phospholipase A2 group VI)
- PLD1 (phospholipase D1)
- PLD2 (phospholipase D2)
- PLD3 (phospholipase D family member 3)
- PLD4 (phospholipase D family member 4)
- PLSCR1 (phospholipid scramblase 1)
- PLSCR2 (phospholipid scramblase 2)
- PLSCR3 (phospholipid scramblase 3)
- PLSCR4 (phospholipid scramblase 4)
- PLSCR5 (phospholipid scramblase family member 5)
- PLTP (phospholipid transfer protein)
- SELENOI (selenoprotein I)
